GO term: preribosome
Species: Homo sapiens
Database: Gene Ontology annotations
Description: Any complex of pre-rRNAs, ribosomal proteins, and associated proteins formed during ribosome biogenesis.
Identifier: GO:0030684
Parent terms: is a ribonucleoprotein complex
Child terms with annotated genes: 90S preribosome (28); preribosome, large subunit precursor (17); preribosome, small subunit precursor (14); small-subunit processome (74)
Aspect: cellular component
Evidence codes: IDA direct assay

Genes annotated directly (3):
- IMP3 (IMP U3 small nucleolar ribonucleoprotein 3): part of, IDA PMID:12655004
- PIN4 (peptidylprolyl cis/trans isomerase, NIMA-interacting 4): part of, IDA PMID:19369196
- IMP4 (IMP U3 small nucleolar ribonucleoprotein 4): part of, IDA PMID:12655004

Further genes annotated to more specific terms (104):
- RCL1 (RNA terminal phosphate cyclase like 1)
- DNTTIP2 (deoxynucleotidyltransferase terminal interacting protein 2)
- KRI1 (KRI1 homolog)
- UTP6 (UTP6 small subunit processome component)
- MRTO4 (MRT4 homolog, ribosome maturation factor)
- NOP58 (NOP58 ribonucleoprotein)
- RPS14 (ribosomal protein S14)
- RRP9 (ribosomal RNA processing 9, U3 small nucleolar RNA binding protein)
- RPS11 (ribosomal protein S11)
- UTP23 (UTP23 small subunit processome component)
- NOP9 (NOP9 nucleolar protein)
- WDR12 (WD repeat domain 12)
- NGDN (neuroguidin)
- RPS3A (ribosomal protein S3A)
- UTP20 (UTP20 small subunit processome component)
- RPS9 (ribosomal protein S9)
- KRR1 (KRR1 small subunit processome component)
- RPS7 (ribosomal protein S7)
- UTP3 (UTP3 small subunit processome component)
- PRKDC (protein kinase, DNA-activated, catalytic subunit)
- DHX37 (DEAH-box helicase 37)
- WDR43 (WD repeat domain 43)
- RPS5 (ribosomal protein S5)
- RRP1 (ribosomal RNA processing 1)
- PPAN (peter pan homolog)
- RRP1B (ribosomal RNA processing 1B)
- UTP14A (UTP14A small subunit processome component)
- NOL7 (nucleolar protein 7)
- HEATR1 (HEAT repeat containing 1)
- DDX54 (DEAD-box helicase 54)
- RRP7A (ribosomal RNA processing 7 homolog A)
- TSR1 (TSR1 ribosome maturation factor)
- ZNF622 (zinc finger protein 622)
- RPF1 (ribosome production factor 1 homolog)
- DIMT1 (DIM1 rRNA methyltransferase and ribosome maturation factor)
- UTP25 (UTP25 small subunit processome component)
- MAK16 (MAK16 homolog)
- FBLL1 (fibrillarin like rRNA 2'-O-methyltransferase 1)
- FTSJ3 (FtsJ RNA 2'-O-methyltransferase 3)
- RPS27 (ribosomal protein S27)
- MPHOSPH10 (M-phase phosphoprotein 10)
- RPS28 (ribosomal protein S28)
- WDR3 (WD repeat domain 3)
- RPS8 (ribosomal protein S8)
- UTP15 (UTP15 small subunit processome component)
- PWP2 (PWP2 small subunit processome component)
- NOL11 (nucleolar protein 11)
- BMS1 (BMS1 ribosome biogenesis factor)
- NSA2 (NSA2 ribosome biogenesis factor)
- EMG1 (EMG1 N1-specific pseudouridine methyltransferase)
- PDCD11 (programmed cell death 11)
- RPS12 (ribosomal protein S12)
- AATF (apoptosis antagonizing transcription factor)
- NOC2L (NOC2 like nucleolar associated transcriptional repressor)
- EXOSC10 (exosome component 10)
- BYSL (bystin like)
- FSAF1 (40S small subunit processome assembly factor 1)
- RPS6 (ribosomal protein S6)
- UTP18 (UTP18 small subunit processome component)
- LTV1 (LTV1 ribosome biogenesis factor)
- UTP11 (UTP11 small subunit processome component)
- RPS13 (ribosomal protein S13)
- RPS27A (ribosomal protein S27a)
- CASP8 (caspase 8)
- NIP7 (nucleolar pre-rRNA processing protein NIP7)
- RRP36 (ribosomal RNA processing 36)
- NOL10 (nucleolar protein 10)
- NOL6 (nucleolar protein 6)
- RIOK3 (RIO kinase 3)
- SLX9 (SLX9 ribosome biogenesis factor)
- NOB1 (NIN1 (RPN12) binding protein 1 homolog)
- WDR74 (WD repeat domain 74)
- EBNA1BP2 (EBNA1 binding protein 2)
- FCF1 (FCF1 rRNA-processing protein)
- RPS15A (ribosomal protein S15a)
- TBL3 (transducin beta like 3)
- NOC4L (nucleolar complex associated 4 homolog)
- SRFBP1 (serum response factor binding protein 1)
- RPS19BP1 (ribosomal protein S19 binding protein 1)
- RPS23 (ribosomal protein S23)
- UTP4 (UTP4 small subunit processome component)
- RIOK2 (RIO kinase 2)
- NOP14 (NOP14 nucleolar protein)
- RRS1 (regulator of ribosome synthesis 1)
- BOP1 (BOP1 ribosomal biogenesis factor)
- UTP14C (UTP14C small subunit processome component)
- RPS4X (ribosomal protein S4 X-linked)
- WDR75 (WD repeat domain 75)
- RRP7BP (ribosomal RNA processing 7 homolog B, pseudogene)
- PES1 (pescadillo ribosomal biogenesis factor 1)
- RIOK1 (RIO kinase 1)
- NAT10 (N-acetyltransferase 10)
- FBL (fibrillarin rRNA 2'-O-methyltransferase)
- WDR46 (WD repeat domain 46)
- XRCC5 (X-ray repair cross complementing 5)
- WDR36 (WD repeat domain 36)
- PNO1 (partner of NOB1 homolog)
- SNU13 (small nuclear ribonucleoprotein 13)
- RPS19 (ribosomal protein S19)
- NOP56 (NOP56 ribonucleoprotein)
- RPS16 (ribosomal protein S16)
- RPS17 (ribosomal protein S17)
- RPS24 (ribosomal protein S24)
- DCAF13 (DDB1 and CUL4 associated factor 13)
